# NCI-H2228

Organism: Homo sapiens
Source: Harmonizome dataset Klijn et al., Nat. Biotechnol., 2015 Cell Line Gene Expression Profiles
Set type: cell line
Association: gene-cell line associations by differential expression of gene across cell lines
Measurement: gene expression by RNA-seq

disease: adenocarcinoma; non-small cell lung cancer (Cell Line Ontology, CLO_0008067)

High expression (573):
TAF1L, ZNF319, CCNB1, ABCC1, NGEF, PLIN3, RCC1L, PTGR1, B3GNT9, PCYT1A, TNRC6A, FAM120A, L3HYPDH, IL27RA, ASPH, TBXAS1, FAM120B, TNFRSF1A, CLVS1, EPHX1, DNAH3, CREBBP, GALNT10, SHROOM1, CCDC7,
KEAP1, BTBD2, ABCC2, DGLUCY, FLJ32255, PODNL1, NFIC, ARSD, C2, GLG1, TBC1D2, NQO1, TPX2, UGDH, ZNF395, MUC4, ZDHHC7, ABCD4, SLC30A1, DPY19L1, LPP, SQSTM1, ARF6, AOPEP, ISCA2,
FUT8, AFAP1-AS1, LOC100506321, RCOR1, HHIPL2, MIR3655, ZFAND5, LOC100133286, ABCG2, LOC100506476, FAM20A, CCNJL, KIF13A, NACC2, EVI5L, MEGF9, PCBD2, CBR1, TRIP10, ATP9B, NEIL3, WDR53, PPP1R13B, GCLC, KCNMB3,
ADCY9, MGRN1, FMO5, POLK, CAPN2, CPD, FAM120AOS, SAFB2, EEIG1, ETV1, VPS35L, ACO1, TM4SF19-DYNLT2B, MIR3661, KTN1, ERAP2, MLLT1, TOR1A, FLVCR2, EXD3, ADSS1, ANKRA2, MUC1, GLS, NEK9,
USP40, MTERF4, PLEKHG4, NUBP1, ZNF839, TM4SF19, LOC100507002, PITX1, UBE2H, EGF, ANXA1, STING1, RNF216, SMIM15, LMNA, CNEP1R1, GCNT1, GOLM1, MIR570HG, RFX1, AHNAK2, PLK1, RNF135, ABCC3, CDC25B,
PSMG3-AS1, C9orf40, SREK1, MAP3K9, IK, LRP5, STK17A, G6PD, CASP8, IQSEC2, FAF2, CIT, OSGIN1, LOC100294362, TSC2, CTSC, C1S, KLHL3, TSPAN7, SYTL4, TGFB2, KIF20A, UNKL, BCL9L, CTBP2,
KNDC1, CACNA1G, RAC1, MAX, FLYWCH1, REPS2, HLA-G, ATL3, NUMB, CCNK, RXRA, FUT8-AS1, SKAP2, RGL1, LINC00482, SLC38A6, STK11, POGLUT3, CDC42BPB, MYO1F, RBPMS, TNFRSF6B, SLC41A2, ZNF414, AKR1C3,
TNS2, HFE, MYLK4, PHKB, WDR27, GNA11, SPON2, TTC9C, SYT15, SBNO2, TXNRD1, PHAX, HIF1A, FCF1, WDR20, SLC67A1-AS, SAP30L-AS1, AGAP11, SAP30L, SEMA4B, MEX3D, IDNK, RALB, MDGA1, SLC25A37,
IKBKB, CTSL, NMRAL1, LETM2, NAPSA, FHOD1, HPS3, ACAD8, HYLS1, ZFPL1, TSPAN4, ITPRIPL2, NAMPT, TLE1, MRTFB, DLGAP5, ZFP36L1, EID3, CLIC2, YLPM1, NCF2, CARD19, DNAH2, TTC17, NOXA1,
BMERB1, KCTD21-AS1, PLAT, TCF25, LRP6, CTNNA1, ADH5, PLAAT4, NQO2, SLC9D1, GTF2I, ABI3BP, RGS3, SGPP2, ADAM9, GPR108, GSR, RHBDL2, PMS2P3, DRAP1, PITPNM3, NEK6, CEP126, CAB39, ESYT2,
RNF213, GPR68, MGAT2, TRMO, MAP2K2, CEP20, PDCL, LOC100506411, ASH1L, PHF19, DLG1, NLRX1, TCEA3, SLC38A10, CYP1B1, LOC100129034, RTEL1-TNFRSF6B, PGD, RAB11B-AS1, HIPK2, ZNF571-AS1, ANKRD24, WWC3, TALDO1, RSPRY1,
SLC30A5, BACE1, KIAA0319, MID1, PRSS23, KIAA0586, FAT1, MR1, CCDC97, CRYBG1, GOLGA5, ALDH3B1, NT5C2, DENND2B, FEM1C, ABCF3, PLXND1, NRP1, CREB3L1, BAHCC1, GNA12, GPC1, PLEKHM1, TAS1R3, TTLL5,
BLVRB, TBC1D9B, NDE1, LARP1, KCTD21, PHAF1, KIAA0513, PLPP3, BACE1-AS, SKP1, ANXA2R, ARPIN, ZNF154, RAB27B, TMEM44, HSF4, PSMB9, MBTPS1, HIF1A-AS2, SPATS2L, NUMBL, MVP, SPSB2, MIDEAS, NR3C1,
ASPM, TSKU, SPDL1, GPR135, OBSCN, RABEP2, ALG2, STAT4, TBC1D13, LOC646999, TNFAIP2, ZBTB7A, SCN1B, CRTC1, MMP25, SLC67A1, ADGRE5, DYNC2I2, BORCS7-ASMT, AS3MT, S100A10, PAWR, CPM, GCLM, RAB11FIP3,
TRIM14, DECR2, ZNF112, TMEM25, UBAP1, MIR4745, TRIP11, RBM47, ARL6IP1, SNED1, TRADD, PROB1, FHAD1, AHR, KIAA1614, C1RL, WWP2, PC, EHHADH, VMO1, JCAD, GALNT18, AVL9, NLN, MED16,
HPSE, OGDH, TXN, CD55, STXBP5L, ADIRF-AS1, ZFYVE28, CP, SLC9A5, ACOX2, CLIP1, TAPBPL, HLA-DMA, ZDHHC1, RPS6KA3, NLRC5, STYX, IL20RB, PPWD1, MTHFSD, GPX8, FNBP1, IFI16, FAM234A, SNX19,
ASB3, ATG14, JAKMIP3, PRRC2B, PALLD, GABPB2, TPCN1, INF2, KAT5, PHC3, ABCC6, GPX3, SORBS3, RAB11B, FBXL8, GPR75-ASB3, VPS9D1, PDPR, DSTNP2, BRD8, ARHGAP27P1, MBIP, LINC00174, MARF1, MORC4,
PPL, GOLM2, GLRX, SYNJ2, OASL, WDR24, TTLL11, HNRNPUL1, CSTPP1, ADIRF, NUDT9, SPATA9, CALHM2, HECW2, PRKCA, NOL3, GPR107, SCPEP1, KLHDC1, NANS, CDC73, MAP4K5, DCUN1D3, HLA-H, TECPR2,
ID1, FKBP15, GSEC, LRRC37A3, ROR1, CTSO, GNAQ, COMMD10, MGAT4B, TMC5, NCEH1, ERMAP, NACC1, CD99L2, POMT1, UBE2R2, ANAPC2, HSPB6, PXN-AS1, HERC6, DST, SNHG33, ENTPD4, XRCC1, CFB,
MICALL2, ZSCAN31, CHTF8, TNRC18, ZBTB1, MAFG, MTSS2, MPZL1, KANK2, SMIM14, TRERF1, STX10, PPP2CB, TAB2, NAGLU, CTSS, ATF1, EPB41L4A, TRIM41, TENT2, MKLN1, BLVRA, SPTLC1, UBC, SCARA3,
FBXO34, VESTAR, PPP2CA, OCIAD2, PIP5KL1, CSF1, MTHFD1, SIX1, CASP4, COL1A1, IDUA, CDKN3, ANKHD1-EIF4EBP3, PAF1, MIR1178, BCL3, GPR39, CDKL1, IFI27L2, ZNF500, YJU2, VWA5A, MAML2, KATNIP, ALPK1,
SPARCL1, ANKHD1, PACS1, TMUB2, TNFSF10, LOC220729, NMT2, TTC14, GPAT3, ABLIM3, HACL2, TLE5, EEF2K, NTN4, PCDHGB5, ARSK, RBP5, ARL9, HLA-F, PKN3, PPP2R5E, CD2AP, LTBP2, YY1, CSNK1A1,
MEN1, ENO1, EHBP1L1, CENATAC, PLEKHA6, STC2, CLU, DNAAF19, PKN1, MYO1G, LMBRD2, KDM2A, UBXN7, SURF4, MOB3A, NMRK1, CINP, MAP3K13, PCDHB14, FLJ37035, CIZ1, PPP1R7, SIL1

Low expression (982):
ERP44 MORC2-AS1 ATP6V1C2 TMEM60 PREB PDIA6 TYW1B BPGM ABHD1 TRMT61B IQUB METTL2B SPDYA LOC493754 DLD PTCD1 ZNF624 WDCP PMPCB ITGB1BP2 ORC5 EFCAB10 BUD31 RSBN1L KDM4A-AS1
TYW3 ATAD2B HILPDA DDX1 RBM48 LOC100289561 DPH3 ALKBH4 THAP5 MIR4658 ZSCAN21 STAB1 YRDC SLC5A6 TAF1B SECISBP2 SNORD139 AGBL5 ZNF800 MRPL33 EAF1 SDF2L1 ACP1 STAG3L4 RN7SK
SESN1 DNAJC30 ZNF460 CRYBB2P1 ATP5MF-PTCD1 UBE2C ACSBG1 ATP6V0B GTF2IRD1P1 ARMC10 SMAD5-AS1 ONECUT2 GPN1 UQCR10 EIF2B4 DNAJC27 TRIM52-AS1 TIGD4 BUD23 UBXN2A PTCHD3P1 RMND5A C22orf39 ARIH2OS ING3
IL17D NOL10 MGC72080 ARIH2 HIC2 KRTCAP3 ZNF324B GTF3C2-AS1 SNORD33 SCARNA2 SPDYE3 KDM4A SNORA23 FAM76A TP53RK NT5DC2 CRCP SELENOH GTF3C2 SNORD12C APTR SRRD SLC25A33 NEURL1 E2F6
PITPNA TLNRD1 YWHAEP1 ZSWIM7 ZBED4 PTP4A1 HADHA ZNF3 COG5 KATNBL1P6 FAM133B POLR3H SLC25A13 MTPN LUZP6 LRWD1 UBL7-DT RPUSD3 IMMP2L ROCK1P1 SNORA2C SNORD51 CHKB-DT RPAIN ZNHIT1
TYW1 ATP5MF ZNF394 PUS7 ZSCAN25 MGC27345 CHRNE UPB1 ZNF277 PDXP EMILIN1 SNORA62 OST4 PMS2P4 IFT88 SF3B6 SLC4A1AP LTB USP50 MIR106B SNRK HACL1 OGFRP1 RABGEF1 SOCS2
SNORD83B RAE1 MIR4700 H4C3 PEX1 PDAP1 MTFP1 LRRC28 LOC100505932 SELENOK MIR621 H2AC7 LSM8 MKRN2 PPM1G NUP205 LOC642361 LINC01521 KLHL9 ZNF8 ADM5 RPS19BP1 GFI1 CRELD2 CEP76
NDUFA5 GNRH2 BRK1 SERHL LRRC75A SENP3 RFC2 VPS36 POM121 RINT1 SEH1L EIF3L SH2B2 NEK4 CBLL1 CATSPER2P1 PKD1L3 PPCDC DPH2 LOC100287042 LOC285074 PRPSAP2 POLR2J SLC25A11 ZKSCAN5
ARID3A PIGL H1-4 GTPBP10 MDH2 UQCC6 RYBP FIS1 ASIP HADHB KMT5C TTC32 MTMR7 GTSE1-DT RPS7 SNORA67 CITED1 AURKAP1 IDI2 RPL23AP53 CCDC134 FAM217B SMIM30 SUPT7L CDPF1
XPNPEP1 COQ3 KRIT1 CPSF4L RCL1 CHADL SMDT1 ATRAID C1QBP ACER2 INE2 SNORD38B HIGD1A SNORD35B SLC25A17 RPA1 LOC100287015 CFL1P1 AIRIM APEH LAMTOR4 ITGB1BP1 AP1B1 MIR1226 CCDC117
AP4M1 PHF5A L3MBTL2 LOC100129215 RPS5 PITPNA-AS1 TRAPPC14 NAALAD2 TUSC2 RHBDD3 ATP5F1EP2 LOC390806 SPCS1 SLC25A35 SNHG11 SKOR1 DSCC1 BCKDHB CDC25A SNORA13 WDR48 ZNF17 ATP5F1E HARBI1 HEXA-AS1
EXOC4 TMEM256 SNU13 MCCD1 RBM28 SMIM12 SLMO2-ATP5E STMP1 SERAC1 LOC100507599 SERHL2 MRPL40 RBM44 TUBB1 LINC01128 MTF2 MTOR LOC100630923 RFX3 ST7-OT3 BBS4 SLC35D4 ZNF581 ENTPD7 CHRNB1
CAMTA1 LYSMD4 CISH DMTF1 ERVK3-1 LRRC57 UBE2G2 ZBED8L QARS RB1 FANCD2OS ACMSD CPT2 RNASEH1 THSD1P1 LOC100507291 UBIAD1 DDI2 PMS2P1 UQCRC1 RNF114 TMEM69 PIH1D1 TMEM11 VGLL4
RBX1 NUP88 RPS21 JAGN1 CDK5R1 NUS1 PEDS1-UBE2V1 DPM1 TMEM248 SNORD118 RABEP1 TRMU NLRP9 UBE2L3 LINC01144 PUM2 EIF3J-DT PDRG1 RAMAC ADCY10P1 TOMM22 FBXL22 XPO4 MOSPD3 SNORD12B
ALDH4A1 SNORD10 SNORD65 SNORA7A COX10 PPP1CB KANK3 SNORA71A MIR4695 SND1 CAMKMT ANKRD46 LARS2 MIR4720 KIF9 TATDN2 MTMR3 SLC25A15 MBLAC1 MPPE1 ALAS1 SLC43A2 DRG1 RTN2 KDM7A
SNORD52 ARMC2 MTERF1 BOLA2 BET1 ELOA-AS1 PGBD3 VKORC1L1 TMEM107 ATP7B ZNF473 GCH1 LOC100506544 PRR14L SYN1 WRAP53 EWSR1 NBAS SLC5A4 EIF1AX SBDSP1 C17orf100 UBE2V1 SNORD58A PRKRIP1
OXNAD1 CPSF3 SNX17 MTAP DUS4L GK5 LOC100289361 BCKDK LIN7B ULK4 KMT2E TRMT10C AKAP9 SRPK2 CCDC174 LRCH4 EXTL2 ACO2 SNORD21 RPS11 SLC26A5 MCAT NUTM2A-AS1 FAM185A TRAPPC12
KBTBD8 LOC100652894 DNAJB9 ZNF805 SEC11C MECR CNNM3-DT COPS3 WDR38 RPL23AP82 KMT2E-AS1 CD83 C18ORF21 DFFB ST7-AS1 TMEM240 GTF2IRD2P1 H4C5 RAB10 ASNS LINC00852 OGG1 MED4 TPGS2 CENPO
GID8 POP7 SNORA55 PDE8A SMPD2 YPEL1 FXR2 MTFMT LOC401068 PSMC2 MRAP CCDC51 AAGAB TXNL4A RANGRF UBA5 VPS50 C1orf52 LOC400099 CCDC121 BLM CTC1 ZNF697 PPP5C RRP7A
SKIC8 GGCT ARPC4 OIP5-AS1 MUSTN1 PLEKHA8 DENND6A RNFT1 RNF185 H3-5 AKIRIN1 NATD1 API5 CHML SNORA71B ARL6 NYNRIN SNRPA1 NUP50 GEMIN8P4 ZNF641 MIR4271 BOLA2B TMEM151B SMIM13
RNASEK-C17orf49 WDR47 SFMBT1 CYREN NAPA-AS1 SNX11 SHBG TDG KDM1B LOC732360 TMEM88 PEX26 RNASEK STRN4 MIR4723 ABHD11 SLC25A26 RPL13AP5 DHRS13 IMPDH1 PPP1R35 DQX1 KLHL18 CRKL DHX30
IL16 SNORA33 SHLD2 ZKSCAN1 STAG1 SNORA50A ZNF670 CNOT4 RRP7BP AEN YWHAE C15orf61 RBM45 TPTE2P5 BORCS6 ACP4 RUNDC3B SLC35G1 ZNF18 SHROOM2 LOC100630918 INAFM2 ZNF385C ABCB7 XRCC6
ZNF322 EIF4ENIF1 RBMXL1 LOC284023 SLC4A5 UBE3D HES6 C12orf75 TMA7 DTNB SLC26A6 BAZ1B RASA2 NAPG SNORD42B ACKR2 MRPL57 PGBD2 GNL3L CORIN VAMP2 TMEM120A BCAP29 CPSF4 WNK4
PTRHD1 ZBTB24 ZNF70 RNF7 SNORA59A PTGDR2 GLYCTK UBE2E1 SNORA26 NDUFAF8 MYPOP MANF ODC1 SAMTOR TMEM169 SERP1 PRR34 TMEM18 RBM15B AUNIP BRPF1 LINC00324 NDUFV2 RPL7 PREP
ZNF689 TBC1D31 GNRHR2 ATP1B3 TET2 SNORD32A KPTN NDUFAF6 TXNRD2 LOC100506014 ELAC2 SLC71A3P LOC391322 GTF2A2 CCDC126 MAP3K15 RPL26 ZNF286B PRR34-AS1 RTCB SNORD100 B3GAT2 ANKRD39 ZNF2 ST7-AS2
VCF2 LOC100506562 UBE2MP1 RPN2 BCL7A HOMER1 CRELD1 EXOC3-AS1 BTBD18 CASD1 PAXBP1-AS1 TXN2 GTPBP4 SNRPD3 SAP25 TSR1 COX5A HK2 LOC100507346 STK38L CYB5R4 MGAT3 ACAA1 CABP7 UFSP1
AP4E1 IFRD1 MED9 ARPC4-TTLL3 DNAJC2 SMARCC1 POMGNT2 METTL21A GNL3 RARB ME2 GPC2 KIAA1143 RPL23AP7 LARP1B ELAPOR2 DCAF13P3 MIEF1 MSL2 TMEM117 PPM1E MEAF6 HIRA H3C4 ADSL
VPS53 SNORD101 LOC100506136 ABHD13 ARID3B ZMYM2 DNAJC3-DT TMEM168 LIG4 MFAP3L TBL2 EFCAB12 TKTL1 NCBP1 PI4KAP2 LRRC39 TMEM256-PLSCR3 NDUFA3 MCPH1 FYN MIPEP COLEC11 SNORD46 SENP3-EIF4A1 PP2D1
MIR3658 SNORD34 CCDC61 FANCD2 RPL32 PDE6G ZSCAN22 SLC16A6 AHCY PPIF SELENOS ESCO1 ZSCAN29 ANKRD54 WDR77 DHX33 VAPB PINX1 RPSA CDC14A TMEM177 NSUN5P2 SFT2D3 ENTPD3-AS1 SPAG17
SNORA73B LOC100506713 DUS1L H2AC12 LRCH1 PCOTH YARS2 UBL7 LENG1 CCDC167 SRR ARID5A PNPT1 ARHGAP30 CPEB3 SNHG29 R3HCC1L MARS2 ARVCF PDK1 TMPRSS6 LOC374443 GTPBP1 DERL2 HS1BP3
PMS2CL BMI1 C9orf72 MICALL1 UBAC2-AS1 GABARAP NAPA SNORD125 MIR630 SLC25A19 HDHD5 RAD51 TMEM151A CNOT10 MIR3153 CDC45 FLJ37201 PAFAH1B1 SNORA72 TSEN2 ATG7 SETD5 GUSBP2 CTPS1 CCDC71
POLR2F ITSN2 SNORA27 IMMP1L SNORD83A UBE2M FOXO3B AMZ2P1 CCNT2-AS1 THAP7-AS1 DRC3 PFKFB4 TCEANC2 AKR7A3 MGC16142 CLASP2 NBEAL2 MT-TA ITGA9 AURKC NUP58 SV2A TIMM23B VPS54 MRPS25
GID4 TRIT1 AZI2 TIMM10B NSF KLHL25 CSPG5 SPNS2 CENPBD2P USP6 HYKK DDT FMNL3 ADPRS COPS6 MIMS1 TSLIG3B FRRS1 SNORA60 MIR3653 AAR2 ESS2 ARL15 LOC439994 PRDM2
RAB3IP LYRM4 ZNF74 TMEM160 ABCG5 LOC645513 ZNF446 ZNF749 RAD18 SNORD43 EIF4H CASP9 CSE1L RPP14 SNHG9 SNORA68 CCZ1B MIR1291 SS18L2 LAT2 IP6K1 ISOC2 C1QTNF9B POLR3F RDH14
KLHDC3 JAM3 CRYZ SFXN4 DGCR11 TOP2B EIF2S2 TSSK2 BRD1 EIF4EBP2 ETV3L SNORD18C CHMP2B ZNF35 BTAF1 PANK1 WDR43 ZSCAN2 DYDC2 SNRPD2 KCNAB3 TUBE1 MRPL48 DEPDC5 FBXO46
PITPNC1 LOC100291105 CD72 TMEM268 MTMR6 TMEM170B ATG4D PHTF2 SDHAF3 RPS8 MCUR1 LYPLA1 SNORD35A MIR600 ZNF24 DDTL DBF4 TIPIN AFG3L2 CDK6 TCF20 TMEM140 LDLRAD1 PIGA EIF4A1
CCNC ZNF324 OIP5 HPS4 PPP3CB KIN C20orf144 IMP3 SPCS2 SS18L1 ZNF684 ZNF821 DACT3 AKR7L TCFL5 SLC39A5 UTP11 GRIN2C C19orf73 NR6A1 MAP2K4 GORASP1 STARD5 VWCE CELA2B
POLR2G FBXO7 RPPH1 PEX7 MIR761 PPP2R1A B3GNT2 PDE12 CAB39L TMEM191A SNORA6 IDH3A ADA PTOV1-AS1 TAF11 RTN4IP1 PRKCD WNT2B TRIP4 THOC7 STK4-DT UQCRHL ACTR8 PISD NCOA1
YWHAG GHRLOS SIRAL2 ZNF267 RPL24 HASPIN LOXL3 RALGAPB PHF7 RHOQ ZNF543 SELENOI RMRP ABCA11P TPM3P9 CBR4 RPL14 RTL10 NUDT13 TANGO2 ZNF286A IKZF5 ZNF774 ZBED11 C3orf38
MT1X CPOX NCOR1 SHQ1 PUM3 KIAA1328 RAD54B
